Set: EBF3
Species: Homo sapiens
Database: Harmonizome dataset JASPAR Predicted Human Transcription Factor Targets 2025
Description: early B-cell factor 3. This gene encodes a member of the early B-cell factor (EBF) family of DNA binding transcription factors. EBF proteins are involved in B-cell differentiation, bone development and neurogenesis, and may also function as tumor suppressors. The encoded protein inhibits cell survival through the regulation of genes involved in cell cycle arrest and apoptosis, and aberrant methylation or deletion of this gene may play a role in multiple malignancies including glioblastoma multiforme and gastric carcinoma. [provided by RefSeq, Sep 2011] (NCBI Entrez Gene Database, 253738)
Link: https://ncbi.nlm.nih.gov/gene/253738
Set type: transcription factor
Association: target gene-transcription factor associations predicted using known transcription factor binding site motifs
Measurement: association by computational motif search

Genes (2500):
CT45A8, CT45A7, CT45A10, SLC39A13-AS1, TSPY10, EGFL7, FAM9C, LY75-CD302, NPY4R2, ARPC4-TTLL3, PLCXD1, ZBED1, DHRSX, TMEM210, POTEB3, PDZD2, ERLN, NAPB, SPNS1, TNNI3, MAD1L1, PVALEF, DOK7, KCNH8, RNASE3,
DUSP12, CORIN, GRK1, GJC2, CLSTN1, PDXK, RORA, SLPI, IGLL1, SLC25A23, FBXO24, LAMC1, AURKAIP1, ZNF442, TESMIN, SNED1, ZBTB26, DIRAS1, UNC13D, RPL15, DPF1, LILRB5, SDF4, COLEC12, FAM90A24,
GATA1, IRF2BPL, CRELD2, CHORDC1, LILRA6, TUBB4A, HHATL, SHISA2, FAM90A11, RFLNA, TUB, SRMS, PDE4C, TRPV3, SH3TC2, HOXB13, SHOX, ADCY6, NT5C3B, CCDC33, TANK, FYCO1, CT45A5, CHMP1A, SPATA33,
SRRM5, GPSM1, ABO, H4C15, SH3RF1, ARHGAP30, WIZ, BCL3, MYO1E, LGALS7B, LIN9, VSIG2, SPIB, ALG12, IQANK1, PPAN-P2RY11, ITM2A, PARP3, PRR20E, C2CD4C, PRXL2B, RIMS4, PRKD2, FAM90A23, FAM90A12,
FAM90A22, SLC6A4, KCNC1, SUMO2, APLP1, CDRT15L2, GLI4, ALPK3, TXN2, DPCD, TNNT3, IL18BP, SH2D3C, SCARF1, CEND1, SAP30L, MRPL14, ANAPC7, SUPT20HL2, TACR1, PKN2, SLC48A1, MAMDC4, PODNL1, GRIN2D,
KDELR1, SCD5, TMEM229B, AZIN2, DNAAF9, NPRL2, CYBA, PRKCSH, OSBPL5, PSG4, SYS1, GPR108, BEX2, DPEP3, AKAP8L, GPR155, SMIM22, SEPTIN12, CCNQ, ZNF395, MLLT1, PLA2G10, HSD17B4, BTN2A1, DDX39B,
ARL6IP1, CKM, SLC44A4, SLC34A3, LYL1, BAK1, SERPINA2, LLGL1, EEF2KMT, AMH, EPS8L2, FGFR3, PHPT1, PIKFYVE, PNMA6E, SMPD3, LRRC32, DNAJA4, TMEM200B, S100A4, S100A3, TGM1, DAGLA, CCDC92B, KCTD11,
SLC25A2, OR4D2, GNG13, FAM90A7, SYT2, ZFPM1, TGFB1, GPR63, CDKN2D, PLEKHA3, FSTL1, GFRA4, COMTD1, CBLN3, GLIS1, FUT7, ERVMER34-1, TNRC6C, CLASP1, CRYBA2, CPNE6, NPTX1, FAM25G, GBA2, CLN3,
DACT2, RCOR1, UBXN1, SLC26A1, ZMYND8, VTCN1, DHDDS, ADI1, SRPX, CORO1B, RSF1, SLC39A7, FBLN2, BOLA2B, TMEM115, CALML5, SLC12A7, RCAN1, PKP3, CHAMP1, KRTAP5-2, CCT3, ATP8B1, NANOS2, JUP,
SRRD, HPS4, LAMTOR2, GOLGA6L2, FLII, CTRB1, ARL17B, ONECUT3, CREB3L4, ZHX2, RNF223, ZFTA, CCDC187, XPNPEP3, PSG6, NKX3-1, PPP3CB, KLK1, POGZ, CCDC8, P4HB, COPG2, EPOR, SGPP2, EXOC6B,
WIPF1, ZNF160, CCDC69, RAP1GAP, MAP3K2, ZNF764, USP32, CIMAP1C, SIRT7, SYNE3, TMEM205, LY6L, CYS1, ZNF45, CHIT1, GPIHBP1, RASSF2, TSSC4, TSEN54, TAGAP, LAPTM5, CASKIN2, ZNF438, CIMAP1D, MFSD2B,
KIF19, RAB4A-AS1, ELOF1, TBC1D2, TSPAN2, TCEA3, TUBB2A, BAIAP3, CNFN, KCND1, KDELR2, ABHD3, DIAPH1, VPS26C, TENT5C, PMEPA1, CDK5R2, SLC13A5, KRT78, ST20-MTHFS, CARD10, SERPINE2, CHST3, DCST2, DCST1,
NLRP12, TMEM196, TFF1, VIPAS39, SLC7A3, ZNF629, TRIP10, USP48, SLC27A5, NANOS1, MMP28, TRAFD1, CD300LG, SATB2, EZR, TTC7B, CEACAM5, RBM15, PLPPR2, REPS1, STK4, ABHD11, POTEG, POC1B-GALNT4, GNG14,
RETREG3, CSRP2, S100P, GPR153, CAPN5, RRM2B, TAS1R3, FXYD3, PAM16, VSX1, GJD3, ZNF761, RAB22A, RDX, INSRR, PLIN4, COL13A1, EPS8L1, SFTPA2, HSPA12A, ZG16B, DSC3, KIF1C, SEMA3F, FBXL7,
GPR137B, GRID1, PYDC1, LCNL1, GOT2, TNFSF13, PRICKLE1, CCDC9B, CYP1A1, MAX, PTGER1, PLD4, CD79B, ST14, CCDC148, PKP4, FEM1C, AGXT, TAS1R2, ZMYM2, LHFPL6, WDR86, NANOS3, ADAM12, STX1A,
CBFA2T3, MFSD6L, DDN, CRCT1, CGB8, RGPD3, ATG2B, KREMEN2, VIL1, CCNF, SLC5A7, LILRA4, GEMIN7, TFRC, CCDC146, CENPP, ETNK2, NR1D1, XPO6, CPNE2, AFDN, PTGES2, H2AC11, TMEM86B, ST3GAL2,
INPP5D, MEF2D, AIFM3, ULBP3, DMPK, ZNF296, PRTN3, RBM12B, SYCP2, S100A5, DZIP1, TBC1D24, POLDIP3, EML3, SLC9A7, HMX3, KRTAP5-11, PPDPF, REEP4, BCL11A, MARCKSL1, HERC4, FAM9A, SLC16A3, HID1,
PCK2, ABCC4, RUNDC3A, SLC35E4, CCNI, PRNP, SLC20A1, TMC4, SLC6A19, LAMA5, CTSZ, SIGLEC6, SCN5A, ELOVL7, ITIH5, PRSS8, NAT16, RNF138, MCHR1, ZFP36L1, RGPD5, SLURP2, FLVCR2, ANO2, DARS1,
NOTCH2NLB, PROC, H1-0, ATF6B, CLEC4F, IPMK, DESI2, GOLT1A, KICS2, NOL8, SBF1, PTGER4, VWCE, OSGIN1, HRURF, STK24, RGPD6, LTB, MCF2L2, RHOD, SPTLC2, SKAP1, CSNK2A2, TTC33, PKHD1L1,
CYRIA, PEMT, TOMM6, GOLGA6L7, TMBIM1, ADAMTS10, PDIA2, NEK8, S1PR5, APOL1, CA8, PRR30, LOXHD1, RNASEH1, CFDP1, GOLGA6A, CD19, SDR16C5, TMEM163, ADAMTSL5, ATP2A3, RXRB, VDAC2, UCMA, PRKCE,
PCDHA4, RNF214, SYT7, ZP4, SHARPIN, ST13, AK7, ZSCAN21, COQ9, CIAPIN1, BCAR1, TBC1D3I, TRIM33, SDC4, BAD, TRAF4, EFNA2, CHRNB1, MEGF9, RASGRP4, FAM120B, NAA16, ZNF556, HR, RELA,
MTMR12, KIF4A, EPX, FOXQ1, PLA2G3, HOXA3, PPIAL4E, TLDC2, DRD2, SAA2, NRP1, TTC7A, NEMP1, MAGEA9, IGLL5, AVPR2, AHDC1, COMMD8, NYAP1, KCNG2, THEM6, FGF8, METAP1, POMGNT1, THBS3,
KCNJ9, SUSD3, ZNF274, CEP55, SAMD14, TMEM256, SLK, TMEM208, ADAMTSL2, NPIPA6, RSPH3, OBP2A, PTGS1, RAB3D, RNASET2, CLDN15, FAM3B, ERICH4, ZAP70, TRPV4, RIMBP3C, RIMBP3, TLR9, GLUL, SF1,
KCNAB3, GPRIN1, CLDN5, CEACAM4, IL2RB, RDH13, PEX16, MIB1, AHSA1, SERPINC1, RNASEH2A, BARX1, FAM131C, SLC2A10, PDZRN3, PADI4, PLXNB2, CIBAR2, RNF122, PDZD11, RANGRF, BRME1, COL6A2, SHBG, ZNF311,
ARF5, OTOP2, CLIC6, FAM110D, SPPL2A, SEPTIN11, STK39, CACNA1B, NBPF10, ABR, KLK5, REXO1, MYH14, SBNO1, HBA1, KLF3, IL11, MYSM1, PAPLN, SLC25A34, MAP4K2, TCF20, H2AB2, GSTT2, CTNS,
CRTAC1, PRKCD, SOWAHD, SBK2, CASTOR1, SLC6A14, COL5A1, CDC42BPA, KCNH3, GOLGA6L10, GALNS, GCLM, LRRC34, LRRIQ4, SH2B2, UBALD1, FGD3, FTL, ARHGEF19, NCOR2, RIPPLY3, ARF1, SETX, BFSP2, SNTG1,
MMEL1, DEPP1, TTC38, SSMEM1, PIK3C2A, NUCB2, CSRP1, CCNE2, NAALADL1, MZT2B, GEMIN5, BHLHA15, HMCES, PYCR1, BTBD1, GSKIP, FXR2, LCAT, PROP1, LMBR1, MCHR2, TMEM215, SNX20, TTF2, ADAMTSL1,
UNC5A, DPYSL5, ATP8B2, MINDY4, SLAMF1, TMEM185A, HSPA12B, VDAC1, FXYD6-FXYD2, ARRDC1, DUS1L, RGL3, SLCO5A1, SCGB1C2, LRP5, CTBP1, KLK2, RABIF, DNAJC18, METTL23, SLC23A1, SPANXA2, SYNRG, LRRC74B, IFNL4,
HCRT, TANC1, CNRIP1, EML1, TNFRSF12A, SDC3, NEUROG3, SLC2A8, NR5A1, SPNS2, POLR1D, CSF1, RHEBL1, LYAR, ZBTB49, SBDS, ENG, SLC25A21, PDGFRB, ZNF205, KLC3, WNT7B, FBXL15, CSHL1, TOR4A,
SCAF1, GPR137, LHB, MATN1, POU2F2, ZFP92, DRD1, PRR15L, CDK3, PTPN6, RGL4, VWA7, PPM1J, NTN4, HHEX, KCNMB3, DNMT3L, TMC8, SLC4A1, KCNAB2, OR52I2, RRP9, KATNIP, HSFY2, SELENOO,
EXOC5, SOCS4, LRIF1, SNX17, EIF2B4, HMBOX1, INTS9, IGFALS, DMXL2, FERMT1, TINAGL1, C1RL, PTGIS, JMJD6, BUB3, CTAG1A, KNDC1, CEP104, CAMKV, FAM178B, ZNF574, PACS2, UPK2, PLPP2, CNKSR3,
TRIM29, FGF11, PLA2G2C, COL9A3, DCDC2B, PRSS50, HIC2, CMIP, USP11, CIMIP1, SIGLEC9, MIA3, DDIT3, APOBEC3F, AJUBA, CLIC4, ENTHD1, DRC5, UBE2D3, MYH3, PLXNC1, TMEM74B, CLCN7, NKIRAS1, CLCF1,
FAM156B, PRSS12, LAGE3, TMSB15C, CDYL2, MMAB, ZNF433, SLC35F6, SERPINA9, BCAT2, PREX1, PPEF2, INO80D, PKP1, TINCR, DPYS, GRIK3, EPHA1, TH, CRIP3, ZNF146, ENTREP3, CHST5, PSAPL1, CEP170B,
SIGLEC14, MYO18A, CFAP65, MYO3A, TSPAN9, NKG7, TSPY2, SLC25A37, TNNI2, DUSP13B, ASPRV1, RMND5A, NTSR1, RALA, BMP1, ERAS, PDE9A, TSPY8, TSPY4, TSPY9, ATP9A, ERC2, RGL2, KANK4, TSPAN11,
RGS12, OMP, ZNF394, GTF2F1, ARL8A, ESX1, LY6H, PLEKHG4B, CMPK2, TMED7-TICAM2, TOB2, ZNF670, HSFX1, AGA-DT, AKR7A3, SCX, ORAI3, FOXN1, ICAM4, KCNN4, TIMM44, LRRC14B, DNM2, MAGEA4, DRC1,
CD8B2, TM6SF2, ZNF467, FOXI2, USHBP1, CCL1, TRPM7, ZNF655, ADRA2A, FAM246A, ZNF385B, ITSN1, LZTR1, GIPC1, KRT17, AAMDC, KIAA0319, MAPK12, CTNNA1, SLC9A3, TMEM88, ARHGAP9, PISD, SH3GLB2, MATN3,
FBXL13, ADRB1, DNAH1, DPAGT1, LRP10, CDC50A, HCFC1R1, PPP2R5C, LY6G6F, IQSEC1, CDC42BPG, HS3ST1, POLR2J3, SLC5A5, ANAPC1, STAC2, RGMB, GLT1D1, ADAMTS4, CROCC2, LDHD, NRBP2, RRAD, GPD1, PKMYT1,
GOLGA8K, LRP3, ANPEP, PGAP1, B3GNT8, PLIN3, MAGEA1, NEK5, BCR, NCOA6, ZGLP1, CLDN19, GALNT15, MEF2A, ASB12, GABRB1, FRS3, HGFAC, DOCK11, VSTM4, GIT2, MYH6, STOX1, P2RX4, HNRNPA2B1,
ANKRD34B, KLHDC7A, SESN3, GTF3C2, MEN1, PPP2R3B, BRIP1, ZNF605, CHFR, CLEC18A, PRR23D2, ZNF821, ZMYND12, PPCS, PTOV1, CBX3, PWWP2B, P2RY8, NRSN2, LEFTY2, AMIGO1, GOLGA8G, PEDS1, ITGA11, HEXIM1,
DAPK3, WDR90, CAMK2A, ASAH2B, CD99, ANKZF1, ATG9A, NTAN1, COBL, ETV4, LINC02210-CRHR1, ITGAL, ENTPD2, H3C7, ANKRD16, MUC17, KDF1, NFYA, VARS1, ZNF628, ERCC3, TVP23C-CDRT4, DAB2IP, ACHE, ZFP82,
KCNQ3, WDR97, GPHRA, KLF11, ATXN10, IER5L, DNLZ, TCIRG1, ABCA5, MAGED4B, A1BG, KRT75, KLK4, CLN6, ATOX1, FBXW7, LTBP3, PLPPR3, SYNC, ITPR1, MAN1B1, GNG3, LY6D, ZC3H18, MSANTD4,
ANOS1, PNPLA4, PACSIN3, MBD6, KRT15, FAM86B2, FAM86B1, CHERP, SH3BP2, CEACAM7, MRPS25, EPN3, ANKRD26, RCN3, MBD4, SPAG9, PRRT2, RSPO2, HOXB8, TMEM242, IL11RA, CRIP2, STX2, LCK, PNMA3,
DENND4B, IQCE, DYNC1LI1, DLX1, C1QTNF12, PIERCE1, TUBB, MDC1, NUP88, EVPL, TNFRSF11B, GALNT18, SPRR1A, MISP, TMEM38A, ZNF273, TLX2, WDFY3, RAB38, RASIP1, SLC30A2, DAGLB, CACNA1G, KIF11, IDE,
FAM236C, FAAP100, CDK18, TNF, UNC79, BTBD7, IRGQ, PRPSAP1, PRDM8, CHRND, FREM3, CABIN1, GDPGP1, CPLANE2, AP5B1, DSEL, EMC8, DMTN, ABRACL, PHAF1, PIP5K1C, TSNAXIP1, RANBP10, LNPEP, LINC02762,
SSRP1, BNC1, ARL6IP6, KIF5C, CYP4F22, MED16, CD68, CADM3, PURA, MESP2, ZKSCAN8, MYL10, SAFB2, POTEI, SMIM35, RC3H2, RALGDS, TNS1, NUTM2F, TPSAB1, TEX10, GLIPR2, PKD2L1, DEGS2, KRT18,
STK33, NID2, CREB3L3, RTP2, GABRB2, TMA7B, PIK3R6, MDK, MTCL1, ACKR5, PANK3, NUDT22, ZBTB46, PARP2, AMER1, TTL, CCDC169-SOHLH2, NUTF2, VGLL2, HBA2, DPEP2, ZNF799, UBE2C, CELA2B, AKIRIN2,
PILRA, ITGB2, S100A8, TTLL9, CLEC3A, UCHL5, CCDC102A, LPCAT2, CARD16, EPPK1, CXCL12, RIMBP3B, B3GAT1, SLC7A6, SGMS1, EMCN, RIMS2, CPNE7, IRF9, STAT3, ASPHD1, TGFBI, BCL2L10, ADAM8, BAHD1,
TOP3B, BRMS1L, ATAD3A, AP4M1, MUC6, PCP2, KLF13, LMNB2, LGI1, POC1B, MTMR4, CPXM2, SCRT2, C1QTNF6, ZNF14, WFDC10B, MLXIPL, CYYR1, FADS2, HTRA2, RDH14, BACE1, TTLL6, DOCK2, MXD3,
SPA17, FOXL3, HAPLN3, HRAS, SPATA25, SLC35D1, FAM180A, ARSA, SH2D4B, COMP, FASTK, MS4A1, FBXO6, PTK6, PAWR, FAM110A, CACNA1A, RDH11, ATG16L2, EMILIN3, GAL3ST3, IMMP2L, BNIP5, MEGF6, HAAO,
OR8D4, SAP25, SCGB1D1, CRIPTO3, DLST, DIABLO, SLFN13, LIF, ATG3, PDZK1, UTF1, LRRC20, NEUROD2, SIM1, P3H1, EIF1AX, ACAP2, CFC1B, FER1L6, CTU1, ST6GALNAC6, EXOC3L1, PABPN1L, EPCAM, MAP4K5,
PTF1A, TSPAN10, SLC38A8, DUSP15, TIMM13, CNGB1, DCAF15, PACSIN1, TEKT4, ANXA8L1, MAMSTR, YY1AP1, TEAD3, SFSWAP, CTAG1B, CCDC124, LRIT2, SFT2D3, FASN, DYNLT3, TRPV6, STIMATE, STIMATE-MUSTN1, FIGLA, GMIP,
NUP160, SQSTM1, WNT11, PCMTD2, CEL, PIP4P1, OSBPL2, IGFL1, THBD, KRTAP9-9, FBXL6, MPZ, ZNF57, SYSRN, CFB, KAZN, NTSR2, FCN2, DNAJC11, SUSD4, SELENON, SARDH, TGIF2-RAB5IF, PRRT3, CHI3L2,
ATP1B1, POTEC, PFKL, NUDT14, TXNDC5, KIAA0319L, COL22A1, WDR45B, COL11A2, CTPS2, FGD4, IRF4, NISCH, APCDD1L, TMIE, GFY, PTH2, PSMB11, PDE3A, SH3RF3, GOLIM4, IQGAP2, PM20D1, RRP15, CLPTM1,
TBX6, LAD1, PPP1R18, ZNF780A, RGS9BP, NKD2, TRIM67, NEMF, CYP24A1, CLTCL1, ELL3, MPP3, ALDH3B1, MAN2C1, ADCY1, CCDC6, DDX28, CHST14, NCBP1, PPM1G, F3, SHISA5, TMEM68, THRA, SUCLG1,
NUDT12, PRPF6, TRIM62, KDM1B, TPMT, CWF19L1, BYSL, MED20, CLCN2, ANKRD52, IL12B, PLCH1, GLYR1, RIIAD1, CYP26B1, CA4, ZBTB21, WDSUB1, POLN, HAUS3, AMFR, SH2D7, GATA5, P4HA1, SMG7,
SH2D2A, ZCCHC2, ACTG1, AGER, TMUB1, HSF1, TBX1, DOK1, ISX, MTPAP, ASB2, ANKRD17, WDR27, SMPD4, TMEM119, CCDC32, SLCO6A1, LOC124905743, LEMD1, RBMS1, ECT2L, SLC16A11, HDAC5, NLRP6, FZD1,
ZNF567, PALS2, NPAS4, MMGT1, LOXL1, SSX4B, NOSIP, BTBD17, CGB3, LRP12, SEMA4A, BEND7, GREB1, GPX1, ICAM5, CDCA5, AK8, TRPV2, ABCC3, NECAB2, EFCAB14, GRB7, FBXW12, RAB11FIP2, SPATA31A3,
TCEAL6, DDTL, ZNF717, HERC3, SELL, ZNF362, DNAJB14, NFKBIA, RING1, AQP7, PPY, CEBPD, TTLL13, FAM193B, SLC2A6, EGFL8, TBXA2R, HUWE1, FNDC11, FIBCD1, FHDC1, SPATA31E1, PDLIM3, YPEL2, APOO,
MAP3K5, AP5M1, RABL2A, RTL5, ORMDL3, MLF2, UXT, NPPC, NR2F6, NTMT1, LY6G5B, HOXA13, SMIM47, BSCL2, TNFRSF10B, ITPR2, CYP4B1, RASA4, RASA4B, MTA1, KCTD7, ADCY4, MSANTD1, ALKBH2, ASF1B,
KDM6B, MAGEA8, SFXN5, HCCS, STRC, MMD2, RHPN2, KCNK5, TERT, FAHD2B, SNAPC4, CTSE, CBARP, SLC16A8, LPAR3, SGK3, UNC5CL, VTI1B, CHLSN, PKNOX1, SSTR3, GNRH2, CENPA, SIGLEC5, STK25,
USH1G, AVPI1, MAGEA2B, MAGEA12, CSAG1, TADA3, LAS1L, PHC2, PRICKLE2, MAB21L4, RIN2, ATP2C2, ZFAT, B3GNT7, CD163L1, FRMPD1, DNAH11, ZDHHC14, CXCL3, ELAPOR2, AMIGO3, CHRM1, CEACAM19, MRPL13, MRGPRF,
IMPDH2, ZNF674, CCS, LRRC73, ATP5PD, SACK1B, PSMD10, ATG4A, DUSP5, IRX6, GOLGA8R, GOLGA8O, CPLX3, CAMTA2, APOBEC3G, RAB5C, VSTM2B, AFAP1L1, SPACA7, KRTDAP, GAMT, SOS2, RETSAT, EBF4, CSF2,
BCL9L, CH25H, CMTM8, OSER1, BPIFB2, TWF2, CUEDC2, FOXD2, RPL13A, CIMIP4, PHYHIP, RNF38, CEMP1, COL1A2, ARHGAP6, SH3PXD2A, JRK, DOCK5, METTL21A, CHURC1-FNTB, FCER2, NOL6, ZDHHC9, HACD4, TACC2,
RPS6KA3, APOBEC3D, BIN3, NOTO, TNFRSF6B, HRNR, MDGA1, HBP1, NUDT4, AHRR, SEZ6L2, SDF2L1, PARK7, VMA12, CABP1, MGMT, RARRES1, ZBTB25, POTEB, NR1H3, TMEM134, SLC51A, ZDHHC19, HEMK1, MCPH1,
CCDC68, NKX6-1, GPRC5A, CHST13, IP6K1, TCF7L2, PXMP4, SLC5A8, MIEN1, SSTR5, FBLL1, MAG, FBXO39, DIO3, SEPSECS, TMEM132D, ATP7B, SMARCA4, CCT6B, SLFN5, KRTAP23-1, ZNF703, PLA2G12B, MPG, CSTB,
MTDH, ALKBH8, CHPF, DUSP29, KRTAP10-11, SP100, PIDD1, CD248, PANO1, GPR20, DEFB115, MAP3K9, DUSP28, MTARC1, CISD2, TTI1, RPRD1B, LAPTM4B, DDB1, INTS12, ELP2, USP42, CLEC18C, GATA6, MICALL2,
YBX3, UCN, CCT6A, DENND3, KCNJ18, OCM2, GNPDA1, WNT4, SCGB3A2, ZYX, FBXW5, POC5, DNAJA2, JMJD4, NR6A1, HSD11B2, MSL3, CD209, PSORS1C2, SIRPB1, LGALS3, IL1R1, CFP, TBC1D10C, MPIG6B,
HSPB7, MARCHF4, GRB2, PEX2, MUC5AC, COX7A1, CYP27C1, DNAAF3, RFX5, TP53I11, PDGFC, PNPO, FZR1, FERD3L, SLC24A4, KLHL33, TIMM21, AUH, MNS1, POPDC1, MALL, DHX34, CIAO3, DIPK1A, TTC39B,
CMA1, TMEM108, NAV1, TNK2, ANP32B, TMEM276, GSTT2B, ING3, CNGA1, MYMK, PRKACG, CHN1, SLN, ADIRF, ADM2, PKN1, PEPD, CELF3, OVOL3, FAM76B, AFAP1, BORA, NLGN2, ABCC5, KLHL10,
PBK, SENP1, TMED5, PPP1R37, UAP1, ICA1, MTX3, THBS4, NEU4, CIB4, ADAMTS20, CDK17, SIGLEC7, RAB5A, EFHB, TOP1MT, HNF1B, KIF17, SERP2, ACTN1, MNMIP1, PDE7B, ARHGEF4, ZNF385C, VPS33A,
GATA2, ERFE, GNAZ, AKAP8, ARPC5, AMMECR1L, IFRD2, ZC3H4, ACP4, KRTAP7-1, BTBD9, ANLN, TMEM260, ADGRG3, LBHD1, APRT, S100A9, SPAG7, PRR12, FCGBP, TMC6, PLEKHA2, HMGA1, PAX8, LRRC30,
ROM1, AAR2, SLC49A3, STRN4, LCN10, HSPA9, CEBPB, GABRA4, IFI27L2, PALM, GIGYF1, AQP6, NUCKS1, PDCD1, GK, PRDM15, VSX2, GATAD2A, C1QC, TRAPPC2L, BCL2L1, LRRC17, DNMT3B, FITM2, ST8SIA1,
PDLIM7, RPLP2, VPS72, TRIR, HMG20B, CFAP46, UNC119, GPNMB, NUDT16L1, CUL7, MACF1, CETN2, NSDHL, KCNB2, NRTN, GUCA1ANB-GUCA1A, CSF3R, PCBD1, MAPK8IP1, NLRP14, SLC66A2, XRCC2, FADS6, STEAP4, GALP,
DUOX2, UBE2Z, KIF25, RNF152, ILK, CASP8, SALL2, ARMC7, FCHO1, GABRQ, FAM90A14, MTOR, PLA2G2F, MT1H, ASPH, FOLR2, KIF21B, DPPA5, AGBL2, KRTAP5-4, GABBR1, PLCXD3, PTPN7, FRMD5, KIF27,
SAMD10, C1QTNF8, CCM2, CABP7, SLC44A3, RPE65, ZBTB11, ELP6, R3HDM4, MRPL30, NLRP2B, PPP3CA, APLNR, STX8, CFAP52, SUDS3, ADM, ADORA2A, WDR53, NDUFAB1, OR6B2, EFNA1, RPL35, DDX39A, RTBDN,
PRPH2, SMIM43, SNCG, SMTNL1, CD8B, BBIP1, H3C13, MOGS, PGCKA1, PDE7A, CXCL1, TP53INP1, ALPP, CEP295, ADPRM, H2AC4, AFF2, SCAMP3, ZNF282, ARID5A, NFE2, COPZ1, ZNF214, PLCB2, TMEM255B,
CXADR, ABCB9, NAAA, LOC107985101, PAIP2B, FGF19, SNX8, TRIM6-TRIM34, RWDD2B, RPP38, PPM1L, PTPRS, SACK1F, ZBTB7A, RNF135, FES, TPM3, SCN2B, NUBP2, PUS7, DHX35, FOS, CEP72, NOL4L, PLEKHD1,
ZNF850, ZNF227, ADCY5, SLC5A2, LRRC14, PNKD, PEDS1-UBE2V1, TMEM82, LGR6, CD3D, PRKCB, UCK1, VPREB1, CPEB1, GRHL3, KRTAP5-3, ZNF862, RETN, AXL, TMEM54, PHKB, SNX21, NEK6, SGTB, LDLR,
CRHR1, GPR156, APOBR, RPS6KL1, MT4, OAZ1, JSRP1, RELL1, SLC17A7, CMTM1, QTRT2, LEP, NCOA3, HHLA1, CD59, INCA1, RNF222, PRR33, SORCS2, GJB3, LTO1, MSX1, COL25A1, RBM14-RBM4, WDR77,
SLC1A1, OPRD1, RTN4R, CARD14, IL7, MAPK10, ZNF823, C1QTNF5, GAPDHS, ACAA2, ATL3, CLEC4D, SCO1, SKIC8, CCDC177, RPL39L, HMGB2, TNNT2, SCGB3A1, MED21, NAT8, QPCT, FAM209B, KMT5C, SFXN4,
EVC2, TMEM91, ZNF593, BOK, CELSR2, TRIM14, WEE1, SETD1A, KCNK3, VPS28, IKZF3, CIZ1, RPS5, GPR50, MAP3K10, FBXL4, ERG, MFNG, CFAP73, KLF18, CEACAM21, SLC3A2, NEO1, RSL24D1, MED24,
IRX1, LY86, SLC39A4, RTL6, PRR35, VWA5B1, ANKRD65, TAFAZZIN, TPPP, NUAK1, MTX1, GJB4, TDRD10, PTPMT1, FAM236B, ZSWIM4, ZNF836, HS3ST4, XIAP, MOAP1, LYSET, NTF4, DNAJB2, SSTR4, CKMT1A,
CKMT1B, ROBO3, OR1A1, KCNK7, MUC5B, NHP2, BUB1B-PAK6, SMIM33, DAAM2-AS1, MCOLN2, INIP, SPPL2C, CDON, MMP12, OR2A14, SRRM2, DCTN3, ADGRG2, HSPA6, FXYD5, CCDC24, TRIP6, NAA25, TAPBPL, PLAT,
CDA, EFNA3, ESYT2, NOD1, PXMP2, VPS26B, PPM1H, OXTR, KALRN, OR8J2, OR10H1, CHST8, HOXD10, CNNM2, CAPN11, KLHDC8A, CREB3L2, AKR1D1, ASCL2, LTB4R, CIDEB, ELP3, GLTP, LGALS12, ADPRS,
FCRL6, GCC2, TIFAB, KRT6A, APCDD1, IFITM5, MGAT4B, LMTK1, EMX1, ZMIZ1, ANKK1, HTR3A, PCDH7, TBC1D3G, DUT-AS1, CASP4, TBX20, GPS1, DIPK1C, RAPGEF6, AZU1, DDX59-AS1, CCL11, KCNS2, CYP2A7,
LRRC8C, NBPF1, NBPF20, TEAD4, FAM120C, CGB2, OR7D2, ITPR3, RPUSD2, NDUFAF6, HCST, FIRRM, FPGS, CNOT2, KRT6B, KRT6C, FCN3, OGFR, UCN3, GALNT17, CCND2, CYB5R1, CCL7, CDHR5, SNX13,
AP1M1, PRKAG2, PPP1CA, PPP6C, BLOC1S2, MUC4, NPY1R, KCNMB4, ARL6, CNKSR1, CD93, DMRTA2, CALHM2, ZNF236, LPIN2, GTPBP3, ANO8, MT1F, PRCC, AXDND1, SPO11, LIMS2, OR10J1, KIF20B, PYCR3,
ANKRD33B, SREBF1, GGT6, FERMT2, PROK1, CCDC71, LIN7C, GALNT9, HACD1, DOK3, LEMD2, RIPK4, RNF11, MTNAP1, AUP1, SPDYE8, NHLRC1, XPR1, ARHGEF3, ICAM3, HES3, NSUN3, DHFR2, HSPG2, MAP3K6,
XKR5, ZNF337, NHERF2, SLC18A3, EIF3K, PDE6D, DEFB123, MMP24, OSBPL10, FAM181B, CACNA2D1, ZNF248, TRIM54, UROC1, MNT, NID1, ZNF599, PLEKHH1, NCR3, S100A7, GPR62, TNKS, RASL10A, ENPP7, SEPTIN8,
MYL12A, TMSB4X, NECAB3, GALK1, SYT3, CD27, RASL12, KBTBD13, EMC3, AMER3, PHF1, PPP4R3A, ATP6V0B, CWC25, RACGAP1, PLPP4, HRC, DRAP1, QSER1, DISP3, ZNF555, PLEKHH3, TYROBP, ZNF511, VPS33B,
TCEAL7, AKR1B1, UPF2, TRABD2B, TEDC1, PABPN1, VANGL2, VSIG10L, CTNNAL1, CHID1, SVIL, RNF225, HLA-DOB, NIPAL4, SH3BP4, SMIM5, PRPF40A, STC2, USP25, TMEM89, AHNAK2, EIF2D, CLIC1, SEMA6C, TLE7,
STAM, SCO2, CLCN6, DSTYK, TFB1M, HOXD12, SSBP2, LARP6, CER1, FAM246B, CLIP1, PIRT, CC2D2B, CACNG3, TTC31, CD40, TRIM25, EIF4H, SLC35F5, UXS1, HINT2, JAG2, VCF1, MOV10L1, LCE3E,
ENTPD5, BBOF1, TSLIG3A, AARD, ITLN2, DIPK1B, TPGS2, MYO15A, IFT22, PIP4K2B, MMD, MXRA7, DOC2B, SP2, OPHN1, ZNF256, LDB2, GTPBP4, ATP6V1G2, ERICH1, SMAD3, YARS2, TRIO, NCCRP1, RRAS,
DIP2C, STING1, DUSP4, ERO1B, CPA4, ITGAE, ITGB7, MYC, ZFPL1, FUS, OR2V1, NBEA, GJA5, PAQR6, TCTN3, KANSL1, ZNHIT3, ZFP42, BOP1, CACNA1E, KCTD10, UBE3B, CNMD, LRRC47, VENTX,
ERLIN1, GRIFIN, GSTT4, SLC17A9, GLDC, CCDC154, ELP5, DIDO1, KLHL38, HLX, SIGLEC11, RASGRF1, KLHL21, XPO1, SPATA1, SLC44A5, KAZALD1, HPS1, PDE6A, CACNG6, OLFML1, LILRB4, IFI30, CRYAB, ZNF407,
BRCA2, CYP2F1, ITFG2, VEGFA, ATAD3B, MRPL17, SACK1E, HOXC10, USP33, NPIPA8, PLEKHA5, SLC22A14, SPATA6, SMIM11, DDX19B, AARS1, ZNF785, SUGP1, SBK1, SLC4A2, POM121L2, MUC22, RAD54B, ASB10, COG2,
CTAG2, CEMIP, ACP5, FRMD1, PATE3, MINAR1, HOXD13, CYB561D1, HMCN2, OR2T5, MIPEP, PCSK4, TIAL1, CST11, SLC25A19, KCP, TRIM15, CST4, GAA, GRID2, KRTAP8-1, ANKMY2, AGBL5, UROD, CNOT6L,
SLC47A2, GPR157, SLC25A20, HNRNPF, FAM246C, ANKRD13D, SEC16B, GPR78, DDX18, ZNF479, RABL2B, MYO1D, JMY, OR2AJ1, SULT1A2, GDNF, MAGEF1, FLOT2, SCN4B, TRIM75, MVB12A, BST2, NME5, POT1, RHOC,
MX1, RELT, TMEM161A, BRD3, MYOCD, SPATA31C2, EPPIN, EPPIN-WFDC6, RTKN, ASL, ORAI2, RLIM, CDO1, RASL10B, SERF2, BAZ2A, SLC12A4, TSPAN8, DLG1, MCRS1, PRPF40B, SLC25A35, MXRA5, FHOD1, LILRA2,
TULP1, C1GALT1C1, TTYH2, ILF3, DELE1, NAA60, RSPO3, SLC6A12, MAP2K2, CDCP2, KIF13B, PLA2G2A, SLC45A1, RNPS1, PRDM4, DAZAP1, CCER2, MPLKIP, PAX3, SCAMP5, GGT7, PRSS36, NF1, TAF9B, APOB
